MP_INCREASED_BLEEDING_TIME
Mus musculus, MSigDB 2026.2.Mm, Mammalian Phenotype Ontology

greater than the normal duration of blood flow after skin puncture; indicative of platelet and capillary function

Exact source: MP:0005606

Members (92):
F12, P2ry12, F2rl2, Entpd1, Ano6, Dtnbp1, Tpm4, Bloc1s5, F2rl3, Clic1, Fgg, Stim1, Inpp5d, Emilin1, Selplg, Thop1, Myh9, Pttg1, Lnpk, Gp6, Hps3, Cd40lg, Mpl, Thbs2, Cd151,
Mink1, Gsn, Ranbp10, Tbxas1, Ap3b1, Bloc1s4, Lyst, Abcg5, Mpig6b, Dock7, St3gal2, Gp1bb, Nbeal2, Ly6a, Stxbp5l, Yod1, Tubb1, Vwf, Txnip, Adtrp, Tyrp1, F9, F13b, St3gal4, Rap1b,
Vps33a, Mgat4b, F13a1, Itgb3, Fads2, Tmem163, Wdr1, Bloc1s6, Slc7a11, Unc13d, Gp1ba, Treml1, Scube1, Kit, Tbxa2r, F5, Agbl4, Mfap2, Selp, Hps5, Rasgrp2, Hps4, Galnt1, Rab27a, Runx1,
F10, Ap3d1, F7, Rabggta, F11, Mgat2, Kng1, F2, Hps1, Gnaq, Ptgs1, Klkb1, P2ry1, Papss2, Fermt3, Bmal1, Itga2b
